Organism: Escherichia coli K-12 MG1655
Source: iModulonDB, dataset precise1k
Method: independent component analysis of an RNA expression compendium
Expression variance explained: 0.42%

Member genes:
- edd (b1851): phosphogluconate dehydratase [Amino acid transport and metabolism]
- ligA (b2411): DNA ligase [Replication, recombination and repair]
- lpxC (b0096): UDP-3-O-acyl-N-acetylglucosamine deacetylase [Cell wall/membrane/envelope biogenesis]
- gcd (b0124): quinoprotein glucose dehydrogenase [Carbohydrate transport and metabolism]
- yadM (b0138): putative fimbrial protein YadM [Cell motility]
- dgt (b0160): dGTP triphosphohydrolase [Nucleotide transport and metabolism]
- degP (b0161): periplasmic serine endoprotease DegP [Post-translational modification, protein turnover,and chaperones]
- glnD (b0167): PII uridylyltransferase/uridylyl removing enzyme [Post-translational modification, protein turnover,and chaperones]
- map (b0168): methionine aminopeptidase [Amino acid transport and metabolism]
- paoC (b0284): aldehyde dehydrogenase: molybdenum cofactor-binding subunit [Nucleotide transport and metabolism]
- paoB (b0285): aldehyde dehydrogenase, FAD-binding subunit [Nucleotide transport and metabolism]
- lacA (b0342): galactoside O-acetyltransferase [Function unknown]
- hemB (b0369): porphobilinogen synthase [Coenzyme transport and metabolism]
- ampH (b0376): peptidoglycan DD-carboxypeptidase/peptidoglycan DD-endopeptidase [Cell wall/membrane/envelope biogenesis]
- yaiA (b0389): protein YaiA [Function unknown]
- aroM (b0390): protein AroM [Amino acid transport and metabolism]
- decR (b0447): DNA-binding transcriptional activator DecR [Transcription]
- mdlA (b0448): ABC transporter family protein MdlA [Inorganic ion transport and metabolism]
- mdlB (b0449): ABC transporter family protein MdlB [Inorganic ion transport and metabolism]
- acrB (b0462): multidrug efflux pump RND permease AcrB [Defense mechanisms]
- acrA (b0463): multidrug efflux pump membrane fusion lipoprotein AcrA [Cell wall/membrane/envelope biogenesis]
- apt (b0469): adenine phosphoribosyltransferase [Nucleotide transport and metabolism]
- ybaL (b0478): putative transporter YbaL [Inorganic ion transport and metabolism]
- nfsB (b0578): NAD(P)H nitroreductase NfsB [Energy production and conversion]
- ybdO (b0603): putative LysR family DNA-binding transcriptional regulator YbdO [Transcription]
- dpiB (b0619): sensory histidine kinase DpiB [Signal transduction mechanisms]
- lipA (b0628): lipoyl synthase [Coenzyme transport and metabolism]
- fur (b0683): DNA-binding transcriptional dual regulator Fur [Transcription]
- fldA (b0684): flavodoxin 1 [Energy production and conversion]
- ybfF (b0686): esterase [Function unknown]
- acrZ (b0762): multidrug efflux pump accessory protein AcrZ [Intracellular trafficking, secretion, and vesicular transport]
- ybhA (b0766): pyridoxal phosphate/fructose-1,6-bisphosphate phosphatase [Function unknown]
- pgl (b0767): 6-phosphogluconolactonase [Nucleotide transport and metabolism]
- ybiJ (b0802): DUF1471 domain-containing protein YbiJ [Function unknown]
- grxA (b0849): reduced glutaredoxin 1 [Post-translational modification, protein turnover,and chaperones]
- ybjC (b0850): DUF1418 domain-containing protein YbjC [Function unknown]
- nfsA (b0851): NADPH-dependent nitroreductase NfsA [Energy production and conversion]
- rimK (b0852): ribosomal protein S6 modification protein [Nucleotide transport and metabolism]
- ybjN (b0853): protein YbjN [Function unknown]
- ltaE (b0870): low-specificity L-threonine aldolase [Amino acid transport and metabolism]
- poxB (b0871): pyruvate oxidase [Energy production and conversion]
- ompF (b0929): outer membrane porin F [Cell wall/membrane/envelope biogenesis]
- pncB (b0931): nicotinate phosphoribosyltransferase [Nucleotide transport and metabolism]
- pqiA (b0950): intermembrane transport protein PqiA [Function unknown]
- pqiB (b0951): intermembrane transport protein PqiB [Secondary metabolites biosynthesis, transport, and catabolism]
- pqiC (b0952): intermembrane transport lipoprotein PqiC [Function unknown]
- opgC (b1047): protein required for succinyl modification of osmoregulated periplasmic glucans [Lipid transport and metabolism]
- mdtG (b1053): efflux pump MdtG [Amino acid transport and metabolism]
- ptsG (b1101): glucose-specific PTS enzyme IIBC component [Carbohydrate transport and metabolism]
- ychA (b1214): transglutaminase-like/TPR repeat-containing protein [Function unknown]
- kdsA (b1215): 3-deoxy-D-manno-octulosonate 8-phosphate synthase [Cell wall/membrane/envelope biogenesis]
- chaC (b1218): glutathione-specific gamma-glutamylcyclotransferase [Inorganic ion transport and metabolism]
- acnA (b1276): aconitate hydratase 1 [Energy production and conversion]
- ribA (b1277): GTP cyclohydrolase 2 [Nucleotide transport and metabolism]
- ynaE (b1375): Rac prophage; uncharacterized protein YnaE [Transcription]
- ompN (b1377): outer membrane porin N [Cell wall/membrane/envelope biogenesis]
- ydbK (b1378): putative pyruvate-flavodoxin oxidoreductase [Energy production and conversion]
- ydcL (b1431): DUF3313 domain-containing lipoprotein YdcL [Cell wall/membrane/envelope biogenesis]
- yncD (b1451): putative TonB-dependent outer membrane receptor [Inorganic ion transport and metabolism]
- pptA (b1461): putative 4-oxalocrotonate tautomerase (4-OT) [Function unknown]
- nhoA (b1463): arylamine N-acetyltransferase [Secondary metabolites biosynthesis, transport, and catabolism]
- eamA (b1533): cysteine/O-acetylserine exporter EamA [Amino acid transport and metabolism]
- ydeE (b1534): dipeptide exporter [Amino acid transport and metabolism]
- rspB (b1580): putative zinc-binding dehydrogenase RspB [Energy production and conversion]
- fumC (b1611): fumarase C [Energy production and conversion]
- yebV (b1836): protein YebV [Function unknown]
- zwf (b1852): NADP(+)-dependent glucose-6-phosphate dehydrogenase [Nucleotide transport and metabolism]
- nfo (b2159): endonuclease IV [Replication, recombination and repair]
- yeiI (b2160): putative sugar kinase YeiI [Carbohydrate transport and metabolism]
- yeiR (b2173): zinc-binding GTPase YeiR [Function unknown]
- lpxT (b2174): Kdo2-lipid A phosphotransferase [Lipid transport and metabolism]
- inaA (b2237): putative lipopolysaccharide kinase InaA [Signal transduction mechanisms]
- yfcD (b2299): putative Nudix hydrolase [Lipid transport and metabolism]
- mlaA (b2346): intermembrane phospholipid transport system - outer membrane lipoprotein MlaA [Cell wall/membrane/envelope biogenesis]
- ypeC (b2390): DUF2502 domain-containing protein YpeC [Function unknown]
- cysZ (b2413): sulfate:H(+) symporter [Amino acid transport and metabolism]
- yfgG (b2504): protein YfgG [Function unknown]
- yfgH (b2505): lipoprotein YfgH [Cell wall/membrane/envelope biogenesis]
- mltF (b2558): membrane-bound lytic murein transglycosylase F [Cell wall/membrane/envelope biogenesis]
- ypjF (b2646): CP4-57 prophage; toxin of the YpjF-YfjZ toxin-antitoxin system [Function unknown]
- ygaY (b2681): putative transporter YgaY, N-terminal fragment [Amino acid transport and metabolism]
- idi (b2889): isopentenyl-diphosphate Delta-isomerase [Lipid transport and metabolism]
- fldB (b2895): flavodoxin 2 [Energy production and conversion]
- ygfZ (b2898): folate-binding protein [Function unknown]
- mutY (b2961): adenine DNA glycosylase [Replication, recombination and repair]
- yggX (b2962): putative Fe(2(+))-trafficking protein [Energy production and conversion]
- mltC (b2963): membrane-bound lytic murein transglycosylase C [Cell wall/membrane/envelope biogenesis]
- nupG (b2964): nucleoside:H(+) symporter NupG [Carbohydrate transport and metabolism]
- yqgA (b2966): DUF554 domain-containing protein YqgA [Function unknown]
- tolC (b3035): outer membrane channel TolC [Cell wall/membrane/envelope biogenesis]
- rsmI (b3146): 16S rRNA 2'-O-ribose C1402 methyltransferase [Translation, ribosomal structure and biogenesis]
- yhbW (b3160): putative luciferase-like monooxygenase [Energy production and conversion]
- kdsC (b3198): 3-deoxy-D-manno-octulosonate 8-phosphate phosphatase KdsC [Nucleotide transport and metabolism]
- lptC (b3199): lipopolysaccharide transport system protein LptC [Intracellular trafficking, secretion, and vesicular transport]
- lptA (b3200): lipopolysaccharide transport system protein LptA [Function unknown]
- lptB (b3201): lipopolysaccharide transport system ATP binding protein [Inorganic ion transport and metabolism]
- yrbL (b3207): protein kinase-like domain-containing protein YrbL [Transcription]
- yhcN (b3238): DUF1471 domain-containing stress-induced protein YhcN [Function unknown]
- treF (b3519): cytoplasmic trehalase [Carbohydrate transport and metabolism]
- yhjB (b3520): putative DNA-binding transcriptional regulator YhjB [Transcription]
- eptB (b3546): Kdo2-lipid A phosphoethanolamine 7''-transferase [Function unknown]
- nepI (b3662): purine ribonucleoside exporter [Amino acid transport and metabolism]
- frvR (b3897): putative transcriptional regulator FrvR [Carbohydrate transport and metabolism]
- frvX (b3898): peptidase M42 family protein [Carbohydrate transport and metabolism]
- frvB (b3899): putative PTS enzyme IIBC component FrvB [Carbohydrate transport and metabolism]
- sodA (b3908): superoxide dismutase (Mn) [Inorganic ion transport and metabolism]
- kdgT (b3909): 2-dehydro-3-deoxy-D-gluconate:H(+) symporter [Intracellular trafficking, secretion, and vesicular transport]
- sbp (b3917): sulfate/thiosulfate ABC transporter periplasmic binding protein Sbp [Inorganic ion transport and metabolism]
- fpr (b3924): flavodoxin/ferredoxin-NADP(+) reductase [Energy production and conversion]
- oxyR (b3961): DNA-binding transcriptional dual regulator OxyR [Transcription]
- soxS (b4062): DNA-binding transcriptional dual regulator SoxS [Transcription]
- yjjW (b4379): putative glycyl-radical enzyme activating enzyme YjjW [Post-translational modification, protein turnover,and chaperones]
- yjjI (b4380): DUF3029 domain-containing protein YjjI [Nucleotide transport and metabolism]
- rob (b4396): DNA-binding transcriptional dual regulator Rob [Transcription]
- yobH (b4536): protein YobH [Function unknown]
- ypeB (b4546): PF12843 family protein YpeB [Function unknown]
- ynaM (b4744): Rac prophage; protein YnaM

iModulon: SoxS iModulon
Regulator: SoxS
Function: Superoxide/nitric oxide sensing and removal, protection from organic solvents and antibiotics
Category: Uncharacterized
Overlap with the known regulon: precision 27%, recall 76%
